Organism: Homo sapiens
Source: MSigDB 2026.2.Hs, GO biological process

Members (68):
ERVW-1, RPL7, RPL11, RPL6, EHD1, RPL27, TMEM182, ADAM9, RPL17, RPL39, RPL13A, RPL31, RPL34, RPL37, UBA52, RPL14, RPL12, RPL19, MAPK14, RPL41, RPL23, RPL21, RPL27A, RPL10A, RPL32,
MYOG, ADGRB1, CD53, PLEKHO1, RPL7A, MIR515-1, EHD2, RPL5, RPL35A, RPLP1, RPL35, CFLAR, RPL36, RPL36A, TYROBP, RPL4, CAPN2, RPL18A, RPL13, RPL10, RPLP2, DCSTAMP, RPL37A, ERVH48-1, RPL15,
CAMK1, RPL29, RPL18, RAPGEF3, TREM2, RPLP0, RPL24, MYOD1, RIPOR2, RPL38, RPL9, ERVFRD-1, SCGB3A1, RPL28, RPL8, RPL3L, RPL23A, RPL30

Gene list: GOBP_REGULATION_OF_SYNCYTIUM_FORMATION_BY_PLASMA_MEMBRANE_FUSION
regulation of syncytium formation by plasma membrane fusion
Exact source: GO:0060142
